Organism: Macaca mulatta
Source: Gene Ontology annotations
Aspect: biological process
Evidence codes: IEA electronic annotation

Genes annotated directly (2):
- BMPR1A (bone morphogenetic protein receptor type 1A): involved in, IEA
- TGFBR1 (transforming growth factor beta receptor 1): involved in, IEA

Further genes annotated to more specific terms (12):
BMP10, ERBB4, GLI1, NOG, NOTCH1, RBP4, RBPJ, TBX2, TBX20, TBX5, YAP1, ZFPM2

GO term: regulation of cardiac muscle cell proliferation
Any process that modulates the frequency, rate or extent of cardiac muscle cell proliferation.
Identifier: GO:0060043
Synonyms: regulation of heart muscle cell proliferation
Parent terms: is a regulation of cell population proliferation; is a regulation of cardiac muscle tissue growth
Regulates: regulates cardiac muscle cell proliferation
Child terms with annotated genes: negative regulation of cardiac muscle cell proliferation (3); positive regulation of cardiac muscle cell proliferation (10)
